microRNA set: nicotinate-nucleotide diphosphorylase (carboxylating) activity (GO:0004514)
Species: Homo sapiens
Database: miEAA, GO Annotations indirect mature

microRNAs (38):
- hsa-miR-122-5p
- hsa-miR-1226-3p
- hsa-miR-130b-5p
- hsa-miR-143-5p
- hsa-miR-1470
- hsa-miR-2276-5p
- hsa-miR-26b-5p
- hsa-miR-3135b
- hsa-miR-3183
- hsa-miR-335-5p
- hsa-miR-3652
- hsa-miR-423-3p
- hsa-miR-4430
- hsa-miR-4446-5p
- hsa-miR-4469
- hsa-miR-4667-3p
- hsa-miR-4723-3p
- hsa-miR-4753-3p
- hsa-miR-4755-5p
- hsa-miR-4768-5p
- hsa-miR-5006-3p
- hsa-miR-500b-3p
- hsa-miR-504-3p
- hsa-miR-5693
- hsa-miR-5698
- hsa-miR-593-5p
- hsa-miR-642a-5p
- hsa-miR-6499-3p
- hsa-miR-6736-3p
- hsa-miR-6769b-3p
- hsa-miR-6809-3p
- hsa-miR-6817-3p
- hsa-miR-6833-3p
- hsa-miR-6873-3p
- hsa-miR-6892-3p
- hsa-miR-7110-3p
- hsa-miR-767-5p
- hsa-miR-891a-3p
